Organism: Homo sapiens
Source: miEAA, miRTarBase mature

microRNAs (8):
- hsa-miR-1224-3p
- hsa-miR-3667-3p
- hsa-miR-4691-5p
- hsa-miR-493-3p
- hsa-miR-510-3p
- hsa-miR-6749-3p
- hsa-miR-6771-3p
- hsa-miR-6792-3p

microRNA set: KCNJ4
